Organism: Drosophila melanogaster
Source: Gene Ontology annotations
Aspect: biological process
Evidence codes: IMP mutant phenotype

Genes annotated directly (4):
- Cul1 (Cullin 1): involved in, IMP PMID:33382409
- SkpA (SKP1-related A): involved in, IMP PMID:33382409
- slmb (supernumerary limbs): involved in, IMP PMID:33382409
- Fbxo42 (F-box protein 42): involved in, IMP PMID:33382409

GO term: positive regulation of synaptonemal complex assembly
Any process that activates or increases the frequency, rate or extent of synaptonemal complex assembly.
Identifier: GO:1905088
Synonyms: positive regulation of synaptonemal complex formation; up regulation of synaptonemal complex assembly; up regulation of synaptonemal complex formation; up-regulation of synaptonemal complex assembly; up-regulation of synaptonemal complex formation; upregulation of synaptonemal complex assembly
Parent terms: is a positive regulation of cellular component biogenesis; is a positive regulation of cell cycle process; is a regulation of synaptonemal complex assembly; is a positive regulation of reproductive process; is a positive regulation of chromosome organization
Regulates: positively regulates synaptonemal complex assembly
